# hydroxyisourate hydrolase activity

Organism: Schizosaccharomyces pombe
Source: Gene Ontology annotations
Aspect: molecular function
Evidence codes: IEA electronic annotation

Catalysis of the reaction: 5-hydroxyisourate + H2O = 5-hydroxy-2-oxo-4-ureido-2,5-dihydro-1H-imidazole-5-carboxylate + H+.

Genes annotated directly (1):
- SPOM_SPCC285.04 (transthyretin/hydroxyisourate hydrolase domain-containing protein): enables, IEA

Identifier: GO:0033971
Parent terms: is a hydrolase activity, acting on carbon-nitrogen (but not peptide) bonds, in cyclic amides
